Lung V2 (HLCA)-ann Level 5-Multiciliated (Non-Nasal)
Homo sapiens, Enrichr library Azimuth 2023

Set type: marker genes of a cell type
Resource: https://azimuth.hubmapconsortium.org/

Genes (9):
- C11orf97 (chromosome 11 open reading frame 97)
- C12orf75 (chromosome 12 open reading frame 75)
- CD24 (CD24 molecule)
- CFAP90 (cilia and flagella associated protein 90)
- FAM229B (family with sequence similarity 229 member B)
- GSTA1 (glutathione S-transferase alpha 1)
- RP11-295M3.4
- RP11-356K23.1
- TMEM231 (transmembrane protein 231)
